Disease: amyotrophic lateral sclerosis type 24
Species: Rattus norvegicus
Database: Alliance of Genome Resources disease annotations
Description: An amyotrophic lateral sclerosis that is characterized by adult-onset loss of motor neurons and that has material basis in heterozygous mutation in the NEK1 gene on chromosome 4q33.
Identifier: DOID:0081378
Synonyms: ALS24; amyotrophic lateral sclerosis 24
Parent terms: is a autosomal dominant disease; is a amyotrophic lateral sclerosis
Evidence codes: IEA electronic annotation

Associated genes (3):
- Nek1 (NIMA-related kinase 1): implicated via orthology, IEA based on NEK1 (Hsa), Nek1 (Mmu)
- Nek8 (NIMA-related kinase 8): implicated via orthology, IEA based on niki (Dme)
- Nek9 (NIMA-related kinase 9): implicated via orthology, IEA based on niki (Dme)
